# CONOTRUNCAL HEART MALFORMATIONS (disorder)

Organism: Homo sapiens
Source: DisGeNET, curated associations
Class: Disease or Syndrome

Associated genes (6):
- NKX2-6 (NK2 homeobox 6): score 0.70; CTD, GENOMICS_ENGLAND, UNIPROT; 4 papers
- TBX1 (T-box transcription factor 1): score 0.61; CTD, GENOMICS_ENGLAND, UNIPROT; 0 papers
- NKX2-5 (NK2 homeobox 5): score 0.60; CTD, GENOMICS_ENGLAND, UNIPROT; 3 papers
- GATA6 (GATA binding protein 6): score 0.60; CTD, GENOMICS_ENGLAND, UNIPROT; 2 papers
- GDF1 (growth differentiation factor 1): score 0.50; GENOMICS_ENGLAND, UNIPROT; 3 papers
- ZFPM2 (zinc finger protein, FOG family member 2): score 0.30; UNIPROT; 1 papers

UMLS: C1857586
